Organism: Homo sapiens
Source: ChEA3 tissue library, muscle
Content: genes co-expressed with the factor in samples of this tissue

Co-expressed genes (300):
HOXC8, HOXC5, HOXC4, HOXC11, HOXC10, HOXC9, TMEM108, EN1, SIX2, HOXA11, MAB21L1, RP11-834C11.12, RAPSN, VAMP5, CARD10, TBX1, METAP1D, AC009336.19, PDAP1, STX4, UCP2, TTC9, PARP3, HOXD4, HOXA10,
SRP68, HOXA7, AVPR2, ADPRH, SH2B2, SP2, UBE2G2, EIF3J, CHRNB1, DDX1, TESK1, PAQR4, CDC37, TMEM150A, GSK3A, SIRT2, CUEDC1, HNRNPUL2, PMVK, BCKDK, HMBS, DPP9, PKNOX2, INPP1, CTDNEP1,
QDPR, UBALD2, CDK11B, HOXA9, DNAJB6, TSLIG3A, RAD23B, LSP1, FDFT1, PRR16, MT-ATP8, SGCA, COPS7A, CXXC5, BANF1, MTSS2, INPP5K, RTN2, POLR3GL, ALPL, UBQLN4, SLC2A4RG, LBX1, MAP2K7, MAPRE3,
FHOD1, TFCP2, YWHAG, EPDR1, MFNG, HOXC13, P2RX6, PXN, VGLL2, CDH13, RP11-1212A22.4, RPIA, CDH15, CACNG1, RP11-864I4.1, HSPB2, DOK7, HOXA4, ARX, POLR2J, RAPGEF1, DUSP7, TOB1, UBL3, NMRK1,
KPRP, CCM2, TCF15, CARM1, TMEM109, RNF220, VAMP2, TECR, BABAM1, GTPBP6, COX6A2, TRIM50, TSR2, SBDS, SNTB1, AKT1S1, TSPAN33, ASB12, LTAP1, ZNF784, HTRA3, DMTN, TMEM143, STK25, TNIP1,
CCDC9B, H1-9P, GPIHBP1, SIX1, HEXIM1, TEAD4, FAM131B, CA4, LSM10, CDNF, MSRB1, IFRD2, PDE4A, NPEPL1, HIF1AN, PFDN6, KCNH1, IDI1, HOXD8, PRICKLE3, CPPED1, PTGDR2, PRDX6, CHRAC1, SMDT1,
GTF3C6, NFIC, REM1, HOXC12, DYNLL2, CAV3, UBE2B, SOX18, TTC31, DLX3, BMERB1, FAM50B, GCSH, NKAIN1, IMPA2, ABTB1, EIF2B1, WDR5, GPATCH4, CHMP6, THAP7, SDR39U1, OR2S1P, MEF2D, PSMF1,
CBFA2T3, TPCN1, DHPS, UQCC6, ECHS1, RP11-274B21.4, MGLL, VPS37C, DBNDD1, SCN1B, CDKN2D, RP11-311P8.2, PARK7, CCDC97, ULK3, CARNS1, REXO4, RASD2, PCBP4, ARPC5L, MYPOP, CNKSR1, RNF11, PPM1J, ERAL1,
MSL3, MAMSTR, BCL7B, CISD3, SLC35A4, FKBP3, PSMC5, HRAS, BUD23, HIGD1B, GRK2, RP11-1018J11.1, KLHL38, SLC4A11, HMGB3P7, MT-ND1, CHCHD2, COX4I2, WDR62, MAP2K3, HIRIP3, CDH4, PDLIM7, EGFLAM, FNDC5,
FTH1P19, ROBO4, ARAF, MLX, TNFRSF4, STEAP3, PPP2R5D, RAB7A, SLC29A1, ZFAND3, CACNG6, FHL3, URM1, DEDD, SGTA, PPP3CB, FAM89B, TAFAZZIN, DDO, C6orf136, LMO1, TFDP1, MT-ATP6, FXYD1, STAC3,
RSAD1, THSD1, PCDH19, ADAMTS7P1, ALDH1B1, ANKH, TMEM177, TMIE, ZNF575, C16orf86, LRRC20, MRPS24, PPP3R1, DECR2, ECH1, PAM16, MRPL24, CMBL, DNTTIP1, SEC14L1, TMEM233, BRMS1L, DUS1L, ASB10, CTD-2195M15.1,
IDH3G, CYB5R1, JSRP1, CHMP7, ADARB1, RP11-644F5.10, SARS2, ZBTB7A, CHMP4B, MACROD1, SYPL2, RRS1, SLC25A28, TMEM120A, NOL3, HOXA3, MAP6D1, FOXO4, ZNF524, CACNB1, EFCC1, CDV3, NUDT8, SSU72, TPM2

Transcription factor: HOXC6 (homeobox C6)
